Gene list: MAP3K14
Organism: Homo sapiens
Source: Harmonizome dataset MSigDB Cancer Gene Co-expression Modules
Set type: co-expressed gene
Association: gene-gene associations by co-expression of genes across collections of microarray samples
Measurement: gene expression by microarray or RNA-seq
mitogen-activated protein kinase kinase kinase 14. This gene encodes mitogen-activated protein kinase kinase kinase 14, which is a serine/threonine protein-kinase. This kinase binds to TRAF2 and stimulates NF-kappaB activity. It shares sequence similarity with several other MAPKK kinases. It participates in an NF-kappaB-inducing signalling cascade common to receptors of the tumour-necrosis/nerve-growth factor (TNF/NGF) family and to the interleukin-1 type-I receptor. [provided by RefSeq, Jul 2008] (NCBI Entrez Gene Database, 9020)
Link: http://www.broadinstitute.org/gsea/msigdb/cards/MORF_MAP3K14

Genes (121):
- ADAM7 (ADAM metallopeptidase domain 7)
- AKAP5 (A-kinase anchoring protein 5)
- AKR1C4 (aldo-keto reductase family 1 member C4)
- ANGPTL7 (angiopoietin like 7)
- AP4E1 (adaptor related protein complex 4 subunit epsilon 1)
- ARK2N (arkadia (RNF111) N-terminal like PKA signaling regulator 2N)
- ART3 (ADP-ribosyltransferase 3 (inactive))
- ASTN1 (astrotactin 1)
- ATP2A1 (ATPase sarcoplasmic/endoplasmic reticulum Ca2+ transporting 1)
- ATRNL1 (attractin like 1)
- AVPR1A (arginine vasopressin receptor 1A)
- BAAT (bile acid-CoA:amino acid N-acyltransferase)
- BHMT (betaine--homocysteine S-methyltransferase)
- BRDT (bromodomain testis associated)
- BTBD9 (BTB domain containing 9)
- BTC (betacellulin)
- C1orf21 (chromosome 1 open reading frame 21)
- C9 (complement C9)
- CA5A (carbonic anhydrase 5A)
- CBLIF (cobalamin binding intrinsic factor)
- CD3G (CD3 gamma subunit of T-cell receptor complex)
- CDKN2B (cyclin dependent kinase inhibitor 2B)
- CHM (CHM Rab escort protein)
- CHRNA1 (cholinergic receptor nicotinic alpha 1 subunit)
- COX10 (cytochrome c oxidase assembly factor heme A:farnesyltransferase COX10)
- CRISP1 (cysteine rich secretory protein 1)
- CRISP2 (cysteine rich secretory protein 2)
- CRYBB3 (crystallin beta B3)
- CST5 (cystatin D)
- CTRB1 (chymotrypsinogen B1)
- CUL3 (cullin 3)
- CXCL6 (C-X-C motif chemokine ligand 6)
- CYP1A2 (cytochrome P450 family 1 subfamily A member 2)
- CYP4F11 (cytochrome P450 family 4 subfamily F member 11)
- CYTH3 (cytohesin 3)
- DCAF4 (DDB1 and CUL4 associated factor 4)
- DKFZP434A062 (uncharacterized LOC26102)
- DMP1 (dentin matrix acidic phosphoprotein 1)
- DOC2A (double C2 domain alpha)
- DOHH (deoxyhypusine hydroxylase)
- DSC1 (desmocollin 1)
- EIF2B1 (eukaryotic translation initiation factor 2B subunit alpha)
- EPHA7 (EPH receptor A7)
- FOXH1 (forkhead box H1)
- FOXN2 (forkhead box N2)
- FSTL4 (follistatin like 4)
- GABRA6 (gamma-aminobutyric acid type A receptor subunit alpha6)
- GK2 (glycerol kinase 2)
- GPR176 (G protein-coupled receptor 176)
- GRM8 (glutamate metabotropic receptor 8)
- GUCA2A (guanylate cyclase activator 2A)
- HIPK2 (homeodomain interacting protein kinase 2)
- HOXD9 (homeobox D9)
- IFNA4 (interferon alpha 4)
- IL18RAP (interleukin 18 receptor accessory protein)
- IPO8 (importin 8)
- IRGC (immunity related GTPase cinema)
- KCNA3 (potassium voltage-gated channel subfamily A member 3)
- KCNH1 (potassium voltage-gated channel subfamily H member 1)
- KIF17 (kinesin family member 17)
- KIF1A (kinesin family member 1A)
- KIT (KIT proto-oncogene, receptor tyrosine kinase)
- KRT37 (keratin 37)
- LCAT (lecithin-cholesterol acyltransferase)
- LDB2 (LIM domain binding 2)
- MAP3K14 (mitogen-activated protein kinase kinase kinase 14)
- MATN4 (matrilin 4)
- MLLT3 (MLLT3 super elongation complex subunit)
- MPHOSPH8 (M-phase phosphoprotein 8)
- MT1B (metallothionein 1B)
- MTRF1L (mitochondrial translation release factor 1 like)
- MUC7 (mucin 7, secreted)
- MYBPH (myosin binding protein H)
- MYCNOS (MYCN opposite strand)
- MYH7 (myosin heavy chain 7)
- NACAD (NAC alpha domain containing)
- NEU3 (neuraminidase 3)
- NLE1 (notchless homolog 1)
- NPY5R (neuropeptide Y receptor Y5)
- NTN3 (netrin 3)
- ODF2 (outer dense fiber of sperm tails 2)
- OPHN1 (oligophrenin 1)
- OPN1SW (opsin 1, short wave sensitive)
- OPRPN (opiorphin prepropeptide)
- ORC4 (origin recognition complex subunit 4)
- P2RY6 (pyrimidinergic receptor P2Y6)
- PDE6C (phosphodiesterase 6C)
- PDE9A (phosphodiesterase 9A)
- PHKG2 (phosphorylase kinase catalytic subunit gamma 2)
- PRORP (protein only RNase P catalytic subunit)
- PTGDR2 (prostaglandin D2 receptor 2)
- RAB3A (RAB3A, member RAS oncogene family)
- RASGRF1 (Ras protein specific guanine nucleotide releasing factor 1)
- RBM17 (RNA binding motif protein 17)
- RFX1 (regulatory factor X1)
- RPGRIP1 (RPGR interacting protein 1)
- SAA4 (serum amyloid A4, constitutive)
- SCN2A (sodium voltage-gated channel alpha subunit 2)
- SEC14L2 (SEC14 like lipid binding 2)
- SERPINC1 (serpin family C member 1)
- SLITRK2 (SLIT and NTRK like family member 2)
- SMG6 (SMG6 nonsense mediated mRNA decay factor)
- SOS1 (SOS Ras/Rac guanine nucleotide exchange factor 1)
- SOX3 (SRY-box transcription factor 3)
- SPAM1 (sperm adhesion molecule 1)
- SPOCK3 (SPARC (osteonectin), cwcv and kazal like domains proteoglycan 3)
- SYT11 (synaptotagmin 11)
- TCF15 (transcription factor 15)
- TEKT2 (tektin 2)
- TNFSF11 (TNF superfamily member 11)
- UGT2B4 (UDP glucuronosyltransferase family 2 member B4)
- VIPR2 (vasoactive intestinal peptide receptor 2)
- VPS41 (VPS41 subunit of HOPS complex)
- WNT1 (Wnt family member 1)
- XPNPEP2 (X-prolyl aminopeptidase 2)
- YJU2 (YJU2 splicing factor homolog)
- ZFY (zinc finger protein Y-linked)
- ZNF154 (zinc finger protein 154)
- ZNF208 (zinc finger protein 208)
- ZNF239 (zinc finger protein 239)
- ZNF264 (zinc finger protein 264)
